Organism: Xenopus laevis
Source: Alliance of Genome Resources disease annotations
Evidence codes: IEA electronic annotation

Associated genes (2):
- smarcb1.L (SWI/SNF related BAF chromatin remodeling complex subunit B1 L homeolog): marker via orthology, IEA based on SMARCB1 (Hsa)
- smarcb1.S (SWI/SNF related BAF chromatin remodeling complex subunit B1 S homeolog): marker via orthology, IEA based on SMARCB1 (Hsa)

Disease: epithelioid sarcoma
A connective tissue cancer that is characterized by the presence of epithelioid cells forming nodular patterns and has material basis in mesenchymal tissue.
Identifier: DOID:6193
Synonyms: epithelioid cell sarcoma; epithelioid sarcomas
Parent terms: is a sarcoma; is a connective tissue cancer; is a mesenchymal cell neoplasm
